Organism: Mus musculus
Source: Enrichr library Allen Brain Atlas
Set type: genes expressed above or below the brain average in a brain structure
Resource: http://www.brain-map.org/

Up-regulated or higher (301):
Erlin1, Med20, Zfat, Ttyh1, Kdm3a, Cdk4, Ppp1r9a, Akap1, Calb1, Serpine2, Ppp2r2a, Ezr, Pold1, Sertad4, C11ORF52, Gdpd3, Wnt2, Meis2, Lrrtm3, Mapkbp1, Baiap2, Flrt1, Peg10, Bbs2, Akap3,
Map2k1, Xpa, Ca12, Gclc, Itgav, Inf2, Rbbp9, Flrt3, Dgat2, Ppp1r2, Reln, Gtf3a, Ca11, Tacr1, Chrm4, Selenbp1, Dgkh, Rasgef1b, Tll2, Rap2b, Med16, Grm3, Oprk1, C2cd2l, Rxrg,
Atxn7l2, Sntb1, Slc35d3, Tigd3, Htr1b, Pabpc4l, Zfp64, Grm7, Fam171a1, Mettl9, Cacna2d3, Gprin3, Nhej1, Mospd2, Carhsp1, Man2b1, Nr2e1, Plcl2, Npy2r, Fyb1, Slc28a3, Dzip1l, Myo1b, Hnrnph3, Tomm70a,
Zbtb20, Meox2, Stk26, Nphp1, Popdc3, Gnb4, Ppp2r5d, C11ORF85, Elmod1, Cd22, Speg, Tyro3, Pde1c, Aldh3a1, Zdhhc7, Sowaha, Sytl5, C11ORF96, Zfp462, St8sia3, Igfbp4, Cdc42ep3, Nup93, Itgb1bp1, Ergic2,
Nfatc2, Sema4b, Osbpl8, Nlrp9b, Pde7b, Ca13, Shank3, Gabra4, Riiad1, Nrip2, Cebpd, Chmp3, Ptpn5, Plekha4, Bhlhb9, Rragd, Col16a1, Cyb561d1, RNASET2, C15ORF52, Slc40a1, Tmod1, Rarb, Lingo3, Apobec4,
Lig4, Snx18, Zfp667, Cdh17, Ap1ar, Mak16, Chst15, Hpca, Cacng3, Tesc, Itpr1, Clcf1, Cpsf3, Galnt13, Dlx6, Gnal, Thbs3, Polk, Mrtfa, Pcdhga9, Hhipl1, Zfyve21, Cbr3, Ltk, Neto1,
Obscn, Grhpr, Or8i2, Phka1, Zfp287, Gpsm1, Fgf9, Arhgdib, Gucy1a1, Col6a1, Traip, Usp13, Crybg3, Sec31b, Hydin, Plk2, Sema4d, Htr7, Rfc2, Spg21, Adora2a, Kcna4, Srd5a2, Sgcz, Tprg1,
Kcnj2, Pcmtd1, Tmem35a, Spock3, Wnt3a, Klhl29, Dgkb, Ippk, Gng7, Chrna2, Rasd2, Rbm11, Kcna5, Ivns1abp, Pdyn, Zswim6, Cacng4, Stk33, Sp8, Zswim5, Bpifb4, Clca2, Cpne2, Klhl7, Pik3c2b,
Dock10, Tecrl, Strn, Sesn3, C20ORF27, Arhgef9, Synpr, Rgs9, Lrp1b, Baiap2l2, Ryr1, Rps6ka4, Sh3rf2, Ccnl1, Cdhr3, Smad4, Gsg1l, Serpina9, Sun2, Fam110b, Gpr83, Kcnip2, Ppp3ca, Crabp1, Ppp1r1b,
Prkch, Zmpste24, Ppp1ca, Chmp1b, Azgp1, Il1rl2, S100pbp, MGC50722, Rgs20, Pard3, Man1a, Slfnl1, Rdh16, Sh2d5, LOC101929469, Dcaf13, Cpne5, Rgs4, Usp12, Tac2, KIAA1324, Erbin, Drd2, Fam120c, DYNLT1,
Slc39a2, Itga5, Syt6, Leng1, Cdo1, Wfs1, Rgs2, Gabrd, Atxn1, Pdpk1, Trim39, Nherf1, Drd1, Pde10a, Samd12, Arpp19, Actn1, Ctrl, Prss27, Zfp668, Adcy5, Rpgr, Rnf8, Kcnab1, Rem2,
C6ORF201, Ecel1, Slc7a6, Kcnq5, Bcl11b, Dtwd2, S1pr3, Ric8b, Gpr6, Syt10, Or10v1, Fyb2, Gpr88, Rps6ka5, Prkar2b, Ffar3, Smpd3, Syce1, Chrng, Tab3, Scx, Dpy19l3, Itgal, Tbc1d8, Dpf1,
Msx2

Down-regulated or lower (300):
Map3k8, Szt2, Mtfp1, Rgsl1, Trim8, Impa2, Hif1an, Atp2c2, Mast4, Atl3, Casp8ap2, Las1l, Ttll5, Gemin4, Rtp2, Pnliprp2, Trim42, Myh3, Zcchc4, Jund, Ifnk, LOC102723903, Tbrg4, ZNF420, Aifm3,
Sncg, Hoxc4, Crppa, Stk3, Hspb6, Cmtm7, Gpr137, KIAA1751, Tbck, Map2k2, Slc38a12, Ddx59, Pfdn4, Psme3, Cysltr1, Fam170b, Zg16, Rb1cc1, Plaa, Snx11, Zbbx, Plin5, Ism1, MRGPRX4, Ints8,
Irgm1, Pdp2, Slamf9, Dtl, Rpa1, Asf1a, Slc35a3, Kcnu1, Slc39a9, Mavs, B3gat3, Hacd4, Ddx47, Rabep2, Mrpl43, Ppp1r42, Or6b1, Dck, Rfxank, C11ORF63, Fbln1, Snta1, Mill2, Clcnka, Adam2,
Yif1a, Ttc38, Or1j1, Mrpl22, Nlrp5, Oas3, Arhgef37, Vpreb3, Fdft1, Sp6, Arl11, Prkaa2, Ppm1a, Cln3, Zfp382, Mei4, Zswim3, Mastl, Cyp39a1, Nrf1, Spmap2l, Tph1, Lims1, Pde6b, Abhd16b,
Wfikkn1, Ntng2, Cib3, Prkab1, Pcdhb2, Entr1, Lifr, Pcdhga2, Tm9sf1, Tespa1, Zbtb41, Pin1, Agxt2, Acrv1, Agrp, Fmo4, Srsf11, Tmprss12, Chmp2b, Smtnl2, C1QTNF9B, C2ORF72, Blm, Hax1, Nt5m,
Cyp24a1, Krt27, Coq6, Kcnmb2, Npbwr1, Marchf1, Tmem232, Pigh, Dgke, Stat1, C19ORF24, Cyp2e1, Hecw1, Nrbp1, Hspb3, Ankrd13d, Dock11, Mlx, Uap1l1, C10ORF88, Rnf41, Hyal2, Tlr3, Kcne4, Zfp69,
Prodh2, Ercc6l, Rhbdf2, Neurl3, Mmp20, Nckipsd, Mtch2, Med22, Rhoj, Slc43a1, Tmem108, Fam169a, ZNF384, Hemk1, Mcm2, Lpar5, Glis3, Zbtb4, Zfp3, Gja8, Mkln1, Adra2a, Fth1, Nrn1, B3galt4,
Ttc4, Gpr87, Zdhhc5, Ltc4s, Pik3c2a, Tmem150c, C14ORF37, Gnat1, Fundc1, Clybl, Cyyr1, Traf5, Hapln4, Prmt7, Fancc, Pik3c2g, Ddx3x, Cacybp, Matn3, Stap2, Pip4p2, Dgkq, Tmem128, Or52l1, Zranb3,
Gask1a, Art4, Ubqlnl, Aimp2, Myl12b, Exosc4, Mast1, Tnk1, Mark4, Pnpla2, Agbl1, Tyw1, Mrps28, Mrps35, F9, Mfsd12, Krt84, Loxl1, Mfsd6, Siglece, Palb2, Ovch2, Zfp473, Castor1, Sat2, Pars2,
Cenpn, Col4a4, Tmem52, Arhgap17, Gk, CMTM2, Rpl3l, Ocm, Ctla4, Eloc, Alg1, Hsf2, C8ORF59, Scand1, Cnr2, B3gnt7, Prss36, Reep6, Ppm1g, Akr7a5, Pdcd1lg2, Prelp, Sypl2, Prss38, Ctxn2,
Paics, Sack1h, Morc4, Pakap, Ifit1, Mrpl35, Mex3a, Frmpd1, Cds2, Cdyl2, Kcne5, Tram2, Tmco1, Rnf185, Pik3ap1, Laptm4a, Nudt5, Gnrh1, Katnb1, Tada2a, Ccnj, Fbn1, Ubxn2a, Galnt1, Ltbp2,
C2ORF57, OR3A3, Hus1, Prr23a1, Tnfsf13b, Nup43, Nkain2, Bpifa3, Cd164l2, Cldn10, Chpt1, C11ORF49, Uchl5, Mif, Zcchc17, Hnf4g, Slc17a3, Ina, Pkd2l1, Duoxa2, Col5a3, Rhoc, Adrm1, Mcm9

Set: Bed nuclei of the stria terminalis, anterior division, juxtacapsular nucleus
